Organism: Canis lupus familiaris
Source: Gene Ontology annotations
Aspect: biological process
Evidence codes: IBA biological aspect of ancestor; IEA electronic annotation

Genes annotated directly (4):
- TAFAZZIN (tafazzin, phospholipid-lysophospholipid transacylase): involved in, IBA; IEA
- HADHA (hydroxyacyl-CoA dehydrogenase trifunctional multienzyme complex subunit alpha): involved in, IEA
- THEM5 (thioesterase superfamily member 5): involved in, IEA
- PLA2G6 (phospholipase A2 group VI): involved in, IEA

GO term: cardiolipin acyl-chain remodeling
Remodeling the acyl chains of premature (de novo synthesized) cardiolipin (1,3-bis(3-phosphatidyl)glycerol), through sequential deacylation and re-acylation reactions, to generate mature cardiolipin containing high-levels of unsaturated fatty acids.
Identifier: GO:0035965
Synonyms: cardiolipin acyl-chain remodelling
Parent terms: is a cardiolipin metabolic process
